# autophagosome (GO:0005776)

Organism: Homo sapiens
Source: miEAA, GO Annotations indirect mature

microRNAs (848):
hsa-let-7a-2-3p, hsa-let-7a-3p, hsa-let-7a-5p, hsa-let-7b-3p, hsa-let-7b-5p, hsa-let-7c-5p, hsa-let-7d-5p, hsa-let-7e-5p, hsa-let-7f-1-3p, hsa-let-7f-2-3p, hsa-let-7f-5p, hsa-let-7g-3p, hsa-let-7g-5p, hsa-let-7i-5p, hsa-miR-1-3p, hsa-miR-100-5p, hsa-miR-101-3p, hsa-miR-101-5p, hsa-miR-103a-3p, hsa-miR-103b, hsa-miR-105-5p, hsa-miR-106a-3p, hsa-miR-106a-5p, hsa-miR-106b-5p, hsa-miR-107,
hsa-miR-10a-5p, hsa-miR-1184, hsa-miR-1185-1-3p, hsa-miR-1185-2-3p, hsa-miR-1185-5p, hsa-miR-1199-5p, hsa-miR-1200, hsa-miR-1205, hsa-miR-1206, hsa-miR-1207-3p, hsa-miR-1207-5p, hsa-miR-122-3p, hsa-miR-122-5p, hsa-miR-1225-3p, hsa-miR-1226-5p, hsa-miR-1227-3p, hsa-miR-1229-3p, hsa-miR-122b-5p, hsa-miR-1233-3p, hsa-miR-1238-5p, hsa-miR-124-3p, hsa-miR-124-5p, hsa-miR-1247-3p, hsa-miR-1248, hsa-miR-1249-5p,
hsa-miR-1250-3p, hsa-miR-1252-3p, hsa-miR-1252-5p, hsa-miR-1253, hsa-miR-1257, hsa-miR-125a-5p, hsa-miR-125b-5p, hsa-miR-1262, hsa-miR-1264, hsa-miR-1267, hsa-miR-1272, hsa-miR-1273h-5p, hsa-miR-128-1-5p, hsa-miR-128-2-5p, hsa-miR-128-3p, hsa-miR-1285-3p, hsa-miR-1289, hsa-miR-129-5p, hsa-miR-1290, hsa-miR-1293, hsa-miR-1294, hsa-miR-1296-5p, hsa-miR-1297, hsa-miR-1302, hsa-miR-1304-3p,
hsa-miR-1307-3p, hsa-miR-130a-3p, hsa-miR-130b-3p, hsa-miR-130b-5p, hsa-miR-1321, hsa-miR-1324, hsa-miR-133a-5p, hsa-miR-134-5p, hsa-miR-136-5p, hsa-miR-138-5p, hsa-miR-139-5p, hsa-miR-141-5p, hsa-miR-142-3p, hsa-miR-142-5p, hsa-miR-143-3p, hsa-miR-144-5p, hsa-miR-145-5p, hsa-miR-1468-3p, hsa-miR-146a-3p, hsa-miR-146a-5p, hsa-miR-146b-5p, hsa-miR-148b-5p, hsa-miR-149-3p, hsa-miR-149-5p, hsa-miR-150-5p,
hsa-miR-151a-5p, hsa-miR-152-3p, hsa-miR-153-5p, hsa-miR-154-5p, hsa-miR-155-5p, hsa-miR-15a-5p, hsa-miR-15b-5p, hsa-miR-16-1-3p, hsa-miR-16-5p, hsa-miR-17-3p, hsa-miR-17-5p, hsa-miR-181a-5p, hsa-miR-181b-5p, hsa-miR-181c-5p, hsa-miR-181d-5p, hsa-miR-182-5p, hsa-miR-1827, hsa-miR-186-5p, hsa-miR-188-3p, hsa-miR-18a-3p, hsa-miR-18a-5p, hsa-miR-18b-5p, hsa-miR-1910-3p, hsa-miR-1910-5p, hsa-miR-1913,
hsa-miR-1914-3p, hsa-miR-1914-5p, hsa-miR-192-3p, hsa-miR-192-5p, hsa-miR-193b-3p, hsa-miR-195-5p, hsa-miR-196a-3p, hsa-miR-196a-5p, hsa-miR-199a-3p, hsa-miR-199a-5p, hsa-miR-199b-3p, hsa-miR-19a-3p, hsa-miR-19a-5p, hsa-miR-19b-1-5p, hsa-miR-19b-2-5p, hsa-miR-19b-3p, hsa-miR-200b-3p, hsa-miR-200b-5p, hsa-miR-200c-3p, hsa-miR-202-3p, hsa-miR-203a-3p, hsa-miR-204-5p, hsa-miR-205-5p, hsa-miR-2052, hsa-miR-20a-5p,
hsa-miR-20b-3p, hsa-miR-20b-5p, hsa-miR-210-3p, hsa-miR-210-5p, hsa-miR-2113, hsa-miR-2116-3p, hsa-miR-212-5p, hsa-miR-214-3p, hsa-miR-214-5p, hsa-miR-215-5p, hsa-miR-216a-3p, hsa-miR-216a-5p, hsa-miR-216b-5p, hsa-miR-217-5p, hsa-miR-218-5p, hsa-miR-219a-1-3p, hsa-miR-219b-3p, hsa-miR-22-3p, hsa-miR-221-3p, hsa-miR-224-3p, hsa-miR-224-5p, hsa-miR-2278, hsa-miR-2355-3p, hsa-miR-2355-5p, hsa-miR-2392,
hsa-miR-23b-3p, hsa-miR-24-3p, hsa-miR-2467-3p, hsa-miR-2467-5p, hsa-miR-25-3p, hsa-miR-2681-5p, hsa-miR-26a-5p, hsa-miR-26b-3p, hsa-miR-26b-5p, hsa-miR-27a-3p, hsa-miR-27b-3p, hsa-miR-27b-5p, hsa-miR-28-5p, hsa-miR-299-5p, hsa-miR-29a-3p, hsa-miR-301a-3p, hsa-miR-301a-5p, hsa-miR-301b-3p, hsa-miR-301b-5p, hsa-miR-302a-3p, hsa-miR-302a-5p, hsa-miR-302b-3p, hsa-miR-302c-3p, hsa-miR-302c-5p, hsa-miR-302d-3p,
hsa-miR-302e, hsa-miR-302f, hsa-miR-3064-3p, hsa-miR-30a-3p, hsa-miR-30a-5p, hsa-miR-30b-3p, hsa-miR-30b-5p, hsa-miR-30c-1-3p, hsa-miR-30c-2-3p, hsa-miR-30c-5p, hsa-miR-30d-5p, hsa-miR-30e-5p, hsa-miR-3115, hsa-miR-3118, hsa-miR-3120-3p, hsa-miR-3127-5p, hsa-miR-3129-5p, hsa-miR-3135b, hsa-miR-3137, hsa-miR-3139, hsa-miR-3140-5p, hsa-miR-3143, hsa-miR-3148, hsa-miR-3152-3p, hsa-miR-3152-5p,
hsa-miR-3153, hsa-miR-3156-5p, hsa-miR-3157-5p, hsa-miR-3158-5p, hsa-miR-3160-5p, hsa-miR-3162-3p, hsa-miR-3163, hsa-miR-3168, hsa-miR-3174, hsa-miR-3177-5p, hsa-miR-3180-5p, hsa-miR-3184-5p, hsa-miR-3187-3p, hsa-miR-3187-5p, hsa-miR-3189-3p, hsa-miR-3190-3p, hsa-miR-3192-5p, hsa-miR-3194-3p, hsa-miR-3198, hsa-miR-32-3p, hsa-miR-320a-3p, hsa-miR-320b, hsa-miR-320c, hsa-miR-320d, hsa-miR-320e,
hsa-miR-323a-5p, hsa-miR-324-3p, hsa-miR-324-5p, hsa-miR-329-3p, hsa-miR-329-5p, hsa-miR-331-3p, hsa-miR-335-3p, hsa-miR-335-5p, hsa-miR-338-5p, hsa-miR-33a-3p, hsa-miR-33a-5p, hsa-miR-33b-5p, hsa-miR-340-3p, hsa-miR-340-5p, hsa-miR-342-3p, hsa-miR-34a-5p, hsa-miR-34b-3p, hsa-miR-3606-3p, hsa-miR-3609, hsa-miR-361-3p, hsa-miR-361-5p, hsa-miR-3611, hsa-miR-3612, hsa-miR-3613-3p, hsa-miR-3614-5p,
hsa-miR-3616-3p, hsa-miR-3617-3p, hsa-miR-3618, hsa-miR-3619-5p, hsa-miR-362-3p, hsa-miR-3620-3p, hsa-miR-3621, hsa-miR-363-5p, hsa-miR-3652, hsa-miR-3658, hsa-miR-3659, hsa-miR-365a-3p, hsa-miR-365b-3p, hsa-miR-3661, hsa-miR-3663-3p, hsa-miR-3664-5p, hsa-miR-3666, hsa-miR-3667-3p, hsa-miR-367-3p, hsa-miR-367-5p, hsa-miR-3671, hsa-miR-3672, hsa-miR-3675-3p, hsa-miR-3677-5p, hsa-miR-3679-3p,
hsa-miR-3679-5p, hsa-miR-3681-3p, hsa-miR-3689a-3p, hsa-miR-3689b-3p, hsa-miR-3689c, hsa-miR-3689d, hsa-miR-3691-3p, hsa-miR-3692-3p, hsa-miR-370-5p, hsa-miR-371a-3p, hsa-miR-372-3p, hsa-miR-373-3p, hsa-miR-374a-3p, hsa-miR-374a-5p, hsa-miR-374b-5p, hsa-miR-375-3p, hsa-miR-376a-3p, hsa-miR-376b-3p, hsa-miR-377-3p, hsa-miR-377-5p, hsa-miR-378a-5p, hsa-miR-383-3p, hsa-miR-383-5p, hsa-miR-3908, hsa-miR-3909,
hsa-miR-3918, hsa-miR-3919, hsa-miR-3921, hsa-miR-3925-5p, hsa-miR-3926, hsa-miR-3927-3p, hsa-miR-3940-3p, hsa-miR-3942-3p, hsa-miR-3942-5p, hsa-miR-3945, hsa-miR-3974, hsa-miR-3978, hsa-miR-412-3p, hsa-miR-421, hsa-miR-423-5p, hsa-miR-424-5p, hsa-miR-425-5p, hsa-miR-4251, hsa-miR-4252, hsa-miR-4253, hsa-miR-4257, hsa-miR-4262, hsa-miR-4264, hsa-miR-4266, hsa-miR-4268,
hsa-miR-4270, hsa-miR-4272, hsa-miR-4274, hsa-miR-4276, hsa-miR-4279, hsa-miR-4284, hsa-miR-4287, hsa-miR-429, hsa-miR-4292, hsa-miR-4293, hsa-miR-4294, hsa-miR-4295, hsa-miR-4297, hsa-miR-4298, hsa-miR-4303, hsa-miR-4307, hsa-miR-4308, hsa-miR-4309, hsa-miR-431-5p, hsa-miR-4313, hsa-miR-4319, hsa-miR-4324, hsa-miR-4327, hsa-miR-4418, hsa-miR-4423-5p,
hsa-miR-4427, hsa-miR-4429, hsa-miR-4430, hsa-miR-4433a-5p, hsa-miR-4433b-5p, hsa-miR-4435, hsa-miR-4436b-5p, hsa-miR-4441, hsa-miR-4443, hsa-miR-4445-3p, hsa-miR-4446-5p, hsa-miR-4448, hsa-miR-4451, hsa-miR-4458, hsa-miR-4465, hsa-miR-4468, hsa-miR-4469, hsa-miR-4475, hsa-miR-448, hsa-miR-4482-3p, hsa-miR-4483, hsa-miR-4484, hsa-miR-4494, hsa-miR-4495, hsa-miR-4499,
hsa-miR-4500, hsa-miR-4506, hsa-miR-4510, hsa-miR-4511, hsa-miR-4512, hsa-miR-4513, hsa-miR-4514, hsa-miR-451b, hsa-miR-452-3p, hsa-miR-4522, hsa-miR-4524a-3p, hsa-miR-4524a-5p, hsa-miR-4524b-5p, hsa-miR-4525, hsa-miR-4534, hsa-miR-454-3p, hsa-miR-455-3p, hsa-miR-4638-5p, hsa-miR-4648, hsa-miR-4649-5p, hsa-miR-4651, hsa-miR-4653-3p, hsa-miR-4653-5p, hsa-miR-4658, hsa-miR-4662a-3p,
hsa-miR-4667-3p, hsa-miR-4668-3p, hsa-miR-4668-5p, hsa-miR-4676-5p, hsa-miR-4677-3p, hsa-miR-4679, hsa-miR-4680-5p, hsa-miR-4682, hsa-miR-4683, hsa-miR-4684-3p, hsa-miR-4685-3p, hsa-miR-4688, hsa-miR-4691-3p, hsa-miR-4691-5p, hsa-miR-4692, hsa-miR-4694-5p, hsa-miR-4695-5p, hsa-miR-4698, hsa-miR-4701-3p, hsa-miR-4701-5p, hsa-miR-4703-5p, hsa-miR-4704-5p, hsa-miR-4710, hsa-miR-4711-5p, hsa-miR-4712-3p,
hsa-miR-4713-5p, hsa-miR-4716-3p, hsa-miR-4719, hsa-miR-4720-3p, hsa-miR-4721, hsa-miR-4722-5p, hsa-miR-4725-5p, hsa-miR-4728-5p, hsa-miR-4731-3p, hsa-miR-4731-5p, hsa-miR-4734, hsa-miR-4736, hsa-miR-4739, hsa-miR-4740-3p, hsa-miR-4743-5p, hsa-miR-4746-5p, hsa-miR-4750-3p, hsa-miR-4753-3p, hsa-miR-4756-3p, hsa-miR-4756-5p, hsa-miR-4758-5p, hsa-miR-4761-5p, hsa-miR-4762-5p, hsa-miR-4763-3p, hsa-miR-4766-5p,
hsa-miR-4768-3p, hsa-miR-4772-3p, hsa-miR-4772-5p, hsa-miR-4779, hsa-miR-4783-3p, hsa-miR-4786-3p, hsa-miR-4789-5p, hsa-miR-4793-3p, hsa-miR-4794, hsa-miR-4796-3p, hsa-miR-4797-3p, hsa-miR-4797-5p, hsa-miR-4801, hsa-miR-4802-5p, hsa-miR-4803, hsa-miR-4804-3p, hsa-miR-484, hsa-miR-488-5p, hsa-miR-490-3p, hsa-miR-493-5p, hsa-miR-494-3p, hsa-miR-495-3p, hsa-miR-497-5p, hsa-miR-498-5p, hsa-miR-5000-5p,
hsa-miR-5001-3p, hsa-miR-5007-5p, hsa-miR-500a-5p, hsa-miR-500b-3p, hsa-miR-501-5p, hsa-miR-5010-3p, hsa-miR-5010-5p, hsa-miR-502-5p, hsa-miR-503-5p, hsa-miR-504-3p, hsa-miR-505-3p, hsa-miR-505-5p, hsa-miR-5087, hsa-miR-5089-3p, hsa-miR-5089-5p, hsa-miR-509-3-5p, hsa-miR-509-5p, hsa-miR-5093, hsa-miR-5100, hsa-miR-512-3p, hsa-miR-513a-3p, hsa-miR-513c-3p, hsa-miR-5189-3p, hsa-miR-5189-5p, hsa-miR-518a-5p,
hsa-miR-5190, hsa-miR-5193, hsa-miR-5194, hsa-miR-5195-3p, hsa-miR-5195-5p, hsa-miR-519a-3p, hsa-miR-519b-3p, hsa-miR-519c-3p, hsa-miR-519d-3p, hsa-miR-520a-3p, hsa-miR-520a-5p, hsa-miR-520b-3p, hsa-miR-520c-3p, hsa-miR-520d-3p, hsa-miR-520e-3p, hsa-miR-520f-3p, hsa-miR-520g-3p, hsa-miR-520g-5p, hsa-miR-520h, hsa-miR-525-5p, hsa-miR-526b-3p, hsa-miR-526b-5p, hsa-miR-527, hsa-miR-532-3p, hsa-miR-532-5p,
hsa-miR-539-5p, hsa-miR-541-5p, hsa-miR-543, hsa-miR-544a, hsa-miR-544b, hsa-miR-545-3p, hsa-miR-545-5p, hsa-miR-548ah-5p, hsa-miR-548aj-5p, hsa-miR-548al, hsa-miR-548ao-3p, hsa-miR-548at-5p, hsa-miR-548aw, hsa-miR-548az-5p, hsa-miR-548c-3p, hsa-miR-548e-5p, hsa-miR-548f-5p, hsa-miR-548g-5p, hsa-miR-548p, hsa-miR-548s, hsa-miR-548t-5p, hsa-miR-548x-5p, hsa-miR-550b-2-5p, hsa-miR-5581-5p, hsa-miR-5584-3p,
hsa-miR-5588-3p, hsa-miR-5589-5p, hsa-miR-5590-3p, hsa-miR-5590-5p, hsa-miR-561-3p, hsa-miR-564, hsa-miR-5687, hsa-miR-5688, hsa-miR-5690, hsa-miR-5691, hsa-miR-5695, hsa-miR-5697, hsa-miR-5698, hsa-miR-570-3p, hsa-miR-5701, hsa-miR-571, hsa-miR-574-5p, hsa-miR-575, hsa-miR-577, hsa-miR-578, hsa-miR-580-3p, hsa-miR-582-5p, hsa-miR-586, hsa-miR-587, hsa-miR-588,
hsa-miR-593-3p, hsa-miR-595, hsa-miR-597-3p, hsa-miR-6069, hsa-miR-607, hsa-miR-6074, hsa-miR-6076, hsa-miR-6077, hsa-miR-6079, hsa-miR-608, hsa-miR-6081, hsa-miR-6082, hsa-miR-6085, hsa-miR-6086, hsa-miR-612, hsa-miR-6127, hsa-miR-6129, hsa-miR-6130, hsa-miR-6131, hsa-miR-6132, hsa-miR-6133, hsa-miR-6134, hsa-miR-615-3p, hsa-miR-615-5p, hsa-miR-6165,
hsa-miR-619-5p, hsa-miR-625-3p, hsa-miR-627-3p, hsa-miR-629-3p, hsa-miR-629-5p, hsa-miR-631, hsa-miR-633, hsa-miR-636, hsa-miR-638, hsa-miR-646, hsa-miR-6499-3p, hsa-miR-650, hsa-miR-6500-3p, hsa-miR-6501-3p, hsa-miR-6501-5p, hsa-miR-6504-3p, hsa-miR-6506-5p, hsa-miR-6507-3p, hsa-miR-6507-5p, hsa-miR-6509-3p, hsa-miR-6509-5p, hsa-miR-651-3p, hsa-miR-651-5p, hsa-miR-6511a-3p, hsa-miR-6511a-5p,
hsa-miR-6511b-3p, hsa-miR-6511b-5p, hsa-miR-6512-3p, hsa-miR-6514-3p, hsa-miR-6514-5p, hsa-miR-6515-3p, hsa-miR-6515-5p, hsa-miR-6516-3p, hsa-miR-6516-5p, hsa-miR-655-5p, hsa-miR-660-3p, hsa-miR-661, hsa-miR-664a-5p, hsa-miR-670-3p, hsa-miR-671-3p, hsa-miR-671-5p, hsa-miR-6720-5p, hsa-miR-6729-3p, hsa-miR-6729-5p, hsa-miR-6730-5p, hsa-miR-6731-5p, hsa-miR-6733-5p, hsa-miR-6734-3p, hsa-miR-6734-5p, hsa-miR-6736-5p,
hsa-miR-6738-5p, hsa-miR-6739-5p, hsa-miR-6741-3p, hsa-miR-6741-5p, hsa-miR-6742-5p, hsa-miR-6743-5p, hsa-miR-6745, hsa-miR-6751-3p, hsa-miR-6752-3p, hsa-miR-6753-3p, hsa-miR-6754-5p, hsa-miR-6756-5p, hsa-miR-6758-5p, hsa-miR-6760-5p, hsa-miR-6766-5p, hsa-miR-6769a-3p, hsa-miR-6769a-5p, hsa-miR-6769b-5p, hsa-miR-6770-5p, hsa-miR-6771-3p, hsa-miR-6772-3p, hsa-miR-6776-5p, hsa-miR-6778-3p, hsa-miR-6779-3p, hsa-miR-6779-5p,
hsa-miR-6780a-3p, hsa-miR-6780a-5p, hsa-miR-6781-5p, hsa-miR-6782-5p, hsa-miR-6783-5p, hsa-miR-6784-3p, hsa-miR-6785-5p, hsa-miR-6788-5p, hsa-miR-6789-5p, hsa-miR-6790-5p, hsa-miR-6791-3p, hsa-miR-6791-5p, hsa-miR-6792-3p, hsa-miR-6792-5p, hsa-miR-6793-3p, hsa-miR-6794-5p, hsa-miR-6797-3p, hsa-miR-6797-5p, hsa-miR-6798-5p, hsa-miR-6799-5p, hsa-miR-6801-3p, hsa-miR-6802-3p, hsa-miR-6805-3p, hsa-miR-6807-3p, hsa-miR-6807-5p,
hsa-miR-6808-5p, hsa-miR-6810-3p, hsa-miR-6811-3p, hsa-miR-6811-5p, hsa-miR-6813-5p, hsa-miR-6814-5p, hsa-miR-6817-3p, hsa-miR-6818-3p, hsa-miR-6818-5p, hsa-miR-6823-5p, hsa-miR-6826-3p, hsa-miR-6827-3p, hsa-miR-6828-5p, hsa-miR-6829-3p, hsa-miR-6831-5p, hsa-miR-6834-5p, hsa-miR-6835-5p, hsa-miR-6836-3p, hsa-miR-6836-5p, hsa-miR-6838-5p, hsa-miR-6840-3p, hsa-miR-6842-5p, hsa-miR-6843-3p, hsa-miR-6847-3p, hsa-miR-6848-3p,
hsa-miR-6849-3p, hsa-miR-6850-5p, hsa-miR-6851-5p, hsa-miR-6852-3p, hsa-miR-6853-3p, hsa-miR-6855-3p, hsa-miR-6856-5p, hsa-miR-6860, hsa-miR-6862-3p, hsa-miR-6862-5p, hsa-miR-6864-3p, hsa-miR-6865-3p, hsa-miR-6867-3p, hsa-miR-6867-5p, hsa-miR-6868-3p, hsa-miR-6870-3p, hsa-miR-6873-3p, hsa-miR-6874-3p, hsa-miR-6877-5p, hsa-miR-6878-5p, hsa-miR-6879-3p, hsa-miR-6880-5p, hsa-miR-6881-3p, hsa-miR-6883-5p, hsa-miR-6885-3p,
hsa-miR-6887-3p, hsa-miR-6890-3p, hsa-miR-6890-5p, hsa-miR-6891-3p, hsa-miR-6892-5p, hsa-miR-6893-5p, hsa-miR-6894-3p, hsa-miR-6894-5p, hsa-miR-6895-3p, hsa-miR-6895-5p, hsa-miR-7-1-3p, hsa-miR-7-2-3p, hsa-miR-7-5p, hsa-miR-708-5p, hsa-miR-7106-5p, hsa-miR-7107-3p, hsa-miR-7109-3p, hsa-miR-7110-3p, hsa-miR-7112-3p, hsa-miR-7113-3p, hsa-miR-7150, hsa-miR-7153-5p, hsa-miR-7154-3p, hsa-miR-7160-3p, hsa-miR-7161-3p,
hsa-miR-744-3p, hsa-miR-744-5p, hsa-miR-761, hsa-miR-765, hsa-miR-766-3p, hsa-miR-766-5p, hsa-miR-767-3p, hsa-miR-769-5p, hsa-miR-7704, hsa-miR-7843-3p, hsa-miR-7847-3p, hsa-miR-7851-3p, hsa-miR-7853-5p, hsa-miR-7977, hsa-miR-7978, hsa-miR-802, hsa-miR-8055, hsa-miR-8057, hsa-miR-8063, hsa-miR-8064, hsa-miR-8066, hsa-miR-8069, hsa-miR-8075, hsa-miR-8082, hsa-miR-8085,
hsa-miR-8485, hsa-miR-873-5p, hsa-miR-877-3p, hsa-miR-877-5p, hsa-miR-885-5p, hsa-miR-888-3p, hsa-miR-892b, hsa-miR-892c-5p, hsa-miR-9-5p, hsa-miR-921, hsa-miR-924, hsa-miR-92a-2-5p, hsa-miR-92a-3p, hsa-miR-92b-3p, hsa-miR-93-5p, hsa-miR-935, hsa-miR-939-3p, hsa-miR-940, hsa-miR-9500, hsa-miR-96-5p, hsa-miR-98-3p, hsa-miR-98-5p, hsa-miR-99b-5p
